Organism: Homo sapiens
Source: miEAA, NPInter mature

microRNAs (191):
hsa-miR-101-3p, hsa-miR-103a-2-5p, hsa-miR-105-3p, hsa-miR-1183, hsa-miR-1236-3p, hsa-miR-1249-3p, hsa-miR-1252-5p, hsa-miR-125b-2-3p, hsa-miR-126-3p, hsa-miR-1262, hsa-miR-127-3p, hsa-miR-1276, hsa-miR-129-2-3p, hsa-miR-1297, hsa-miR-1305, hsa-miR-130a-3p, hsa-miR-130b-3p, hsa-miR-132-3p, hsa-miR-135b-3p, hsa-miR-135b-5p, hsa-miR-137-3p, hsa-miR-141-3p, hsa-miR-142-3p, hsa-miR-143-3p, hsa-miR-146a-3p,
hsa-miR-146b-5p, hsa-miR-155-3p, hsa-miR-15a-3p, hsa-miR-15b-3p, hsa-miR-15b-5p, hsa-miR-16-1-3p, hsa-miR-16-2-3p, hsa-miR-181a-3p, hsa-miR-181b-3p, hsa-miR-181b-5p, hsa-miR-181c-3p, hsa-miR-181d-5p, hsa-miR-186-3p, hsa-miR-18a-3p, hsa-miR-18b-3p, hsa-miR-1912-3p, hsa-miR-1913, hsa-miR-1914-3p, hsa-miR-195-3p, hsa-miR-199b-5p, hsa-miR-19a-3p, hsa-miR-19b-1-5p, hsa-miR-200a-3p, hsa-miR-202-3p, hsa-miR-208b-3p,
hsa-miR-20b-3p, hsa-miR-2115-3p, hsa-miR-216a-3p, hsa-miR-23a-3p, hsa-miR-23b-3p, hsa-miR-23c, hsa-miR-25-3p, hsa-miR-26a-2-3p, hsa-miR-26b-3p, hsa-miR-301a-3p, hsa-miR-301b-3p, hsa-miR-302a-3p, hsa-miR-302b-3p, hsa-miR-302c-3p, hsa-miR-302d-3p, hsa-miR-302e, hsa-miR-3119, hsa-miR-3130-3p, hsa-miR-3137, hsa-miR-3144-3p, hsa-miR-3145-3p, hsa-miR-3148, hsa-miR-3161, hsa-miR-3162-5p, hsa-miR-3163,
hsa-miR-3173-3p, hsa-miR-3180-3p, hsa-miR-3184-3p, hsa-miR-3199, hsa-miR-32-3p, hsa-miR-324-3p, hsa-miR-328-3p, hsa-miR-329-3p, hsa-miR-335-3p, hsa-miR-33a-3p, hsa-miR-340-3p, hsa-miR-340-5p, hsa-miR-342-3p, hsa-miR-34a-3p, hsa-miR-34c-5p, hsa-miR-361-3p, hsa-miR-362-5p, hsa-miR-363-3p, hsa-miR-3666, hsa-miR-367-3p, hsa-miR-369-3p, hsa-miR-370-3p, hsa-miR-371a-3p, hsa-miR-372-3p, hsa-miR-373-3p,
hsa-miR-374b-3p, hsa-miR-374c-5p, hsa-miR-375-3p, hsa-miR-382-3p, hsa-miR-383-5p, hsa-miR-409-5p, hsa-miR-423-5p, hsa-miR-424-3p, hsa-miR-424-5p, hsa-miR-4257, hsa-miR-4262, hsa-miR-4266, hsa-miR-4276, hsa-miR-4295, hsa-miR-4311, hsa-miR-4320, hsa-miR-4325, hsa-miR-448, hsa-miR-449a, hsa-miR-449b-3p, hsa-miR-450b-3p, hsa-miR-452-3p, hsa-miR-454-3p, hsa-miR-4770, hsa-miR-486-3p,
hsa-miR-493-3p, hsa-miR-494-3p, hsa-miR-495-3p, hsa-miR-496, hsa-miR-497-3p, hsa-miR-501-3p, hsa-miR-502-3p, hsa-miR-503-3p, hsa-miR-507, hsa-miR-512-3p, hsa-miR-513b-5p, hsa-miR-516a-3p, hsa-miR-518a-3p, hsa-miR-519a-3p, hsa-miR-519b-3p, hsa-miR-519c-3p, hsa-miR-520a-3p, hsa-miR-520b-3p, hsa-miR-520c-3p, hsa-miR-520d-3p, hsa-miR-520e-3p, hsa-miR-525-3p, hsa-miR-527, hsa-miR-543, hsa-miR-548c-3p,
hsa-miR-548l, hsa-miR-548u, hsa-miR-549a-3p, hsa-miR-551b-3p, hsa-miR-557, hsa-miR-5590-3p, hsa-miR-561-3p, hsa-miR-562, hsa-miR-573, hsa-miR-579-3p, hsa-miR-583, hsa-miR-587, hsa-miR-589-3p, hsa-miR-590-3p, hsa-miR-595, hsa-miR-6088, hsa-miR-609, hsa-miR-610, hsa-miR-616-3p, hsa-miR-624-3p, hsa-miR-628-3p, hsa-miR-629-3p, hsa-miR-641, hsa-miR-652-3p, hsa-miR-656-3p,
hsa-miR-664a-3p, hsa-miR-675-3p, hsa-miR-6835-3p, hsa-miR-7-1-3p, hsa-miR-7-2-3p, hsa-miR-7153-5p, hsa-miR-744-3p, hsa-miR-764, hsa-miR-802, hsa-miR-873-5p, hsa-miR-875-3p, hsa-miR-92a-1-5p, hsa-miR-92b-3p, hsa-miR-93-3p, hsa-miR-943, hsa-miR-944

microRNA set: SNX5
